Diminished long-chain-enoyl-CoA hydratase activity in cultured fibroblasts
Homo sapiens, Human Phenotype Ontology gene annotations

Concentration or activity of long-chain-enoyl-CoA hydratase (EC 4.2.1.74) as measured in cultured fibroblasts is below the limits of normal.

Identifier: HP:6001023
Parent terms: is a Abnormal enzyme activity in cultured fibroblasts

Genes with this phenotype in their diseases (1):
- HADHA (hydroxyacyl-CoA dehydrogenase trifunctional multienzyme complex subunit alpha): mitochondrial trifunctional protein deficiency 1 (OMIM:609015, 1/1)
